# regulation of melanosome transport

Organism: Mus musculus
Source: Gene Ontology annotations
Aspect: biological process
Evidence codes: IMP mutant phenotype

Any process that modulates the frequency, rate or extent of melanosome transport.

Genes annotated directly (1):
- Gpr143 (G protein-coupled receptor 143): involved in, IMP PMID:18697795

Further genes annotated to more specific terms (1):
Cdh3

Identifier: GO:1902908
Parent terms: is a regulation of cellular process; is a regulation of transport
Regulates: regulates melanosome transport
Child terms with annotated genes: positive regulation of melanosome transport (1)
